Set: Allergens
Species: Homo sapiens
Database: Enrichr library PhenGenI Association 2021
Set type: genes mapped to variants associated with a trait
Resource: https://www.ncbi.nlm.nih.gov/gap/phegeni

Genes (9):
- MCM9 (minichromosome maintenance 9 homologous recombination repair factor)
- SLC9A9 (solute carrier family 9 member A9)
- GARIN3P1 (GARIN3 pseudogene 1)
- CAAP1 (caspase activity and apoptosis inhibitor 1)
- MRPS36P3 (mitochondrial ribosomal protein S36 pseudogene 3)
- SSXP10 (SSX family pseudogene 10)
- NDST3 (N-deacetylase and N-sulfotransferase 3)
- HAS2-AS1 (HAS2 antisense RNA 1)
- VAV3 (vav guanine nucleotide exchange factor 3)
